Gene list: MP_ABNORMAL_OPTIC_FISSURE_CLOSURE
Species: Mus musculus
Database: MSigDB 2026.2.Mm, Mammalian Phenotype Ontology
Description: failure to initiate and/or complete closure of the transient gap in the ventral margin of the developing optic cup; fusion of the optic fissure begins with apposition of the inferior lips of the ventral-most optic cup and continues anteriorly toward its rim and posteriorly along the optic stalk; failure or late closure of the optic fissure prevents the establishment of normal fetal intraocular pressure and can result in microphthalmia associataed with colobomas
Exact source: MP:0012535

Members (9):
Arhgap35, Gdf11, Kdm2b, Mitf, Pax2, Pitx2, Rpl24, Rps7, Tfap2a
